Phenotype: Euthyroid hyperthyroxinemia
Species: Homo sapiens
Database: Human Phenotype Ontology gene annotations
Description: Increased levels of thyroxine without evidence of clinical thyroid disease.
Identifier: HP:0008247
Synonyms: Asymptomatic hyperthyroxinemia
Parent terms: is a Abnormality of thyroid physiology

Genes with this phenotype in their diseases (4):
- ALB (albumin): hyperthyroxinemia, familial dysalbuminemic (OMIM:615999, 3/3)
- CDH23 (cadherin related 23): TSH-secreting pituitary adenoma (ORPHA:91347, occasional)
- TRU-TCA1-1 (tRNA-SeC (anticodon TCA) 1-1): thyroid hormone metabolism, abnormal, 3 (OMIM:620198, 1/1)
- TTR (transthyretin): dystransthyretinemic hyperthyroxinemia (OMIM:145680)
